Organism: Homo sapiens
Source: Harmonizome dataset DISEASES Text-mining Gene-Disease Association Evidence Scores
Set type: disease
Association: gene-disease associations from automated text-mining of biomedical literature
Measurement: association by text-mining

Genes (208):
ATP12A, ATP4A, GAST, HRH2, CYP2C19, IL5, TSLP, JPH4, CDX2, CCL26, CCL11, REXO1L1P, EPC2, RNASE2, SLC5A7, PTGS2, TRPV1, JPT1, SOD2, DNAH8, LCT, IL1B, CAPN14, CLDN1, CLDN7,
LARS1, IL13, TP53, CD4, ASMT, TSPAN18, POMP, LPCAT2, PCNA, AANAT, SIGLEC8, RAB3D, PGC, CCR3, STAT6, EPX, CAT, CLDN3, TEF, CXCL8, CDX1, DKK4, ART1, MUC2, MUSTN1,
CRLF2, MLN, ALB, RNASE3, PLAC8, FLG, ABCF1, SMUG1, NOX5, OCLN, HTR4, P4HTM, CTAG2, CRISP3, P2RX3, MPO, TEK, AUH, AEN, CSF3, CXCR1, IL15RA, ALOX15, LMO7, CCL18,
MIR223, CDAN1, RIN3, B4GALT5, TAC1, NBL1, LOC102724852, MUC5B, IL1RN, CCL1, CLDN4, MYLK, MS4A2, CPA3, FGF9, KRT7, ELSPBP1, ACRBP, THAP3, CAPRIN2, KCNK18, PRKCE, SI, EGFR, CLDN14,
SPRR3, CPA4, PARP14, DARS1, LTC4S, TNF, GYPA, IFNG, FBXO44, GIT2, PPP4C, PTGDR2, CALM3, CALM2, HSPH1, DNASE2, PPIG, CALM1, CD1D, RNF19B, IFNE, TNFAIP6, CD79A, KLK7, CCK,
CALCA, KRT20, MGP, DKK1, TRAF3, PLEKHN1, LACTB, SRY, SST, GPX5, GPX4, PPY, GZMB, NCOA2, GCG, SLC6A11, CDKN2A, MLX, GPX1, DVL3, NBPF1, CD68, TIA1, B3GAT1, CD80,
CCL23, SH3GL1, CD1A, SLURP1, COL8A2, MIR21, SCGB1A1, WDR36, MIR214, VCAM1, LTA4H, POSTN, PPP1R14A, FKBP5, KLHL27, CCR8, IL9, ADAMTS1, PTGDS, MYO9B, RPL13A, MIR203A, CMA1, ICAM2, CLCA1,
IL18RAP, TGFB1, EPHA4, OCM2, GH2, FN1, MLNR, OCM, WNT3, WIPF2, CENPS, TMEM51, CEACAM8, PTGDR, TLR3, NOS2, TFF2, CXCL16, TNFRSF14, PYY, PFN4, CIITA, STYK1, NPS, CD69,
SMAD2, DSG1, AGR2, PFN1, GRHL1, PFN2, GSTP1, FIP1L1

Gene set: esophagitis
